# water channel activity

Organism: Arabidopsis thaliana
Source: Gene Ontology annotations
Aspect: molecular function
Evidence codes: IBA biological aspect of ancestor; IDA direct assay; IEA electronic annotation; ISS sequence or structural similarity

Enables the energy-independent facilitated diffusion of water through a transmembrane aqueous pore or channel.

Genes annotated directly (22):
- PIP1B (plasma membrane intrinsic protein 1B): enables, IDA PMID:7920711; IBA
- PIP2;5 (plasma membrane intrinsic protein 2;5): enables, IBA; ISS PMID:11500536
- TIP2 (tonoplast intrinsic protein 2): enables, IBA; ISS PMID:11500536
- TIP1;3 (tonoplast intrinsic protein 1;3): enables, IDA PMID:19022253; IBA; ISS PMID:11500536
- GAMMA-TIP (gamma tonoplast intrinsic protein): enables, IDA PMID:8508761; IBA
- NIP5;1 (NOD26-like intrinsic protein 5;1): enables, IDA PMID:16679457; IBA
- PIP2;4 (plasma membrane intrinsic protein 2;4): enables, IBA; ISS PMID:9276950
- PIP1;4 (plasma membrane intrinsic protein 1;4): enables, IBA; ISS PMID:11500536
- PIP2A (plasma membrane intrinsic protein 2A): enables, IDA PMID:7920711; IBA
- PIP1C (plasma membrane intrinsic protein 1C): enables, IDA PMID:7920711; IBA
- PIP1;5 (plasma membrane intrinsic protein 1;5): enables, IBA; ISS PMID:9276952
- TIP5;1 (tonoplast intrinsic protein 5;1): enables, IDA PMID:19022253; IBA
- PIP2E (plasma membrane intrinsic protein 2E): enables, IBA; ISS PMID:9276952
- PIP1A (plasma membrane intrinsic protein 1A): enables, IDA PMID:7920711; IBA
- NLM1 (NOD26-like major intrinsic protein 1): enables, IDA PMID:9276952; IBA
- RD28 (Aquaporin-like superfamily protein): enables, IDA PMID:9177195; IBA
- DELTA-TIP (delta tonoplast integral protein): enables, IDA PMID:8624437; IBA; IEA
- PIP2;8 (plasma membrane intrinsic protein 2;8): enables, IBA; ISS PMID:9276952
- PIP2B (plasma membrane intrinsic protein 2): enables, IDA PMID:7920711; IBA
- SIP1;2 (Aquaporin-like superfamily protein): enables, IDA PMID:16223486; IEA; IBA
- SIP1A (small and basic intrinsic protein 1A): enables, IDA PMID:16223486; IEA; IBA
- PIP3 (plasma membrane intrinsic protein 3): enables, IDA PMID:9276952; IBA

Genes annotated directly: enables, IBA (13):
AT2G29870, TIP3;1, TIP2;2, NIP7;1, TIP2;3, NIP1;2, NIP4;1, TIP4;1, NIP4;2, NIP3;1, AT1G52180, NIP2;1, BETA-TIP

Identifier: GO:0015250
Parent terms: is a water transmembrane transporter activity; is a channel activity
